Organism: Homo sapiens
Source: DGIdb

Targets (4):
- ALDH1A1 (aldehyde dehydrogenase 1 family member A1): DTC
- EHMT2 (euchromatic histone lysine methyltransferase 2): DTC
- HPGD (15-hydroxyprostaglandin dehydrogenase): DTC
- MAPT (microtubule associated protein tau): DTC

Compound: AG-126
